Organism: Homo sapiens
Source: miEAA, isomiRdb Tissue specific mature

microRNAs (7):
- hsa-miR-10b-5p
- hsa-miR-196b-5p
- hsa-miR-199a-3p
- hsa-miR-199b-3p
- hsa-miR-199b-5p
- hsa-miR-450a-5p
- hsa-miR-542-3p

microRNA set: endometrium specific
